microRNA set: KCNJ10
Species: Homo sapiens
Database: miEAA, NPInter mature

microRNAs (64):
- hsa-miR-593-3p
- hsa-miR-494-3p
- hsa-miR-181c-3p
- hsa-miR-181a-3p
- hsa-miR-1913
- hsa-miR-422a
- hsa-miR-222-3p
- hsa-miR-580-3p
- hsa-miR-664a-3p
- hsa-miR-1299
- hsa-miR-3180-3p
- hsa-miR-4260
- hsa-miR-3065-3p
- hsa-miR-146b-3p
- hsa-miR-320e
- hsa-miR-4262
- hsa-miR-874-3p
- hsa-miR-194-3p
- hsa-miR-378a-3p
- hsa-miR-4253
- hsa-miR-513a-3p
- hsa-miR-548s
- hsa-miR-585-3p
- hsa-miR-2110
- hsa-miR-219a-2-3p
- hsa-miR-378c
- hsa-miR-202-3p
- hsa-miR-1321
- hsa-miR-567
- hsa-miR-1229-3p
- hsa-miR-661
- hsa-miR-1972
- hsa-miR-182-3p
- hsa-miR-892b
- hsa-miR-378b
- hsa-miR-146a-3p
- hsa-miR-1197
- hsa-miR-4272
- hsa-miR-612
- hsa-miR-493-3p
- hsa-miR-425-3p
- hsa-miR-655-3p
- hsa-miR-1236-3p
- hsa-miR-577
- hsa-miR-486-3p
- hsa-miR-196a-3p
- hsa-miR-4326
- hsa-miR-181b-5p
- hsa-miR-4271
- hsa-miR-3183
- hsa-miR-4251
- hsa-miR-1224-3p
- hsa-miR-299-3p
- hsa-miR-181d-5p
- hsa-miR-342-3p
- hsa-miR-4286
- hsa-miR-128-3p
- hsa-miR-656-3p
- hsa-miR-324-3p
- hsa-miR-1285-3p
- hsa-miR-126-3p
- hsa-miR-223-3p
- hsa-miR-196b-3p
- hsa-miR-603
